# GO0051028 mrna transport

Organism: Homo sapiens
Source: miEAA, miRWalk GO mature

microRNAs (112):
hsa-let-7a-5p, hsa-let-7b-5p, hsa-let-7c-5p, hsa-let-7e-5p, hsa-let-7g-5p, hsa-miR-1-3p, hsa-miR-100-5p, hsa-miR-101-3p, hsa-miR-103a-3p, hsa-miR-106b-3p, hsa-miR-106b-5p, hsa-miR-10a-5p, hsa-miR-10b-5p, hsa-miR-1180-3p, hsa-miR-1224-5p, hsa-miR-1229-3p, hsa-miR-1236-3p, hsa-miR-124-3p, hsa-miR-125a-3p, hsa-miR-125a-5p, hsa-miR-125b-5p, hsa-miR-1260b, hsa-miR-128-3p, hsa-miR-129-5p, hsa-miR-1296-5p,
hsa-miR-149-5p, hsa-miR-155-5p, hsa-miR-15b-5p, hsa-miR-16-5p, hsa-miR-17-3p, hsa-miR-181a-5p, hsa-miR-181b-5p, hsa-miR-182-5p, hsa-miR-183-5p, hsa-miR-186-5p, hsa-miR-18a-3p, hsa-miR-1914-5p, hsa-miR-192-5p, hsa-miR-193b-3p, hsa-miR-194-5p, hsa-miR-196a-5p, hsa-miR-197-3p, hsa-miR-19b-3p, hsa-miR-200a-3p, hsa-miR-20a-5p, hsa-miR-21-5p, hsa-miR-210-3p, hsa-miR-214-3p, hsa-miR-218-5p, hsa-miR-22-3p,
hsa-miR-22-5p, hsa-miR-221-3p, hsa-miR-222-3p, hsa-miR-23a-3p, hsa-miR-23b-3p, hsa-miR-24-3p, hsa-miR-25-3p, hsa-miR-26a-5p, hsa-miR-26b-5p, hsa-miR-27a-3p, hsa-miR-27b-3p, hsa-miR-296-3p, hsa-miR-302b-5p, hsa-miR-30a-3p, hsa-miR-30a-5p, hsa-miR-30c-5p, hsa-miR-30d-5p, hsa-mir-31, hsa-miR-31-5p, hsa-miR-32-5p, hsa-miR-320a-3p, hsa-miR-323a-3p, hsa-miR-324-3p, hsa-miR-324-5p, hsa-miR-328-3p,
hsa-miR-330-3p, hsa-miR-331-3p, hsa-miR-335-5p, hsa-miR-339-5p, hsa-miR-340-5p, hsa-miR-34a-5p, hsa-miR-361-5p, hsa-miR-373-3p, hsa-miR-374b-5p, hsa-miR-375-3p, hsa-miR-378a-3p, hsa-miR-378a-5p, hsa-miR-421, hsa-miR-423-3p, hsa-miR-425-5p, hsa-miR-4326, hsa-miR-484, hsa-miR-505-3p, hsa-miR-590-3p, hsa-miR-615-3p, hsa-miR-652-3p, hsa-miR-7-5p, hsa-miR-708-5p, hsa-miR-744-5p, hsa-miR-766-3p,
hsa-miR-769-3p, hsa-miR-877-3p, hsa-miR-877-5p, hsa-miR-92a-3p, hsa-miR-92b-3p, hsa-miR-93-3p, hsa-miR-93-5p, hsa-miR-940, hsa-miR-96-5p, hsa-miR-98-5p, hsa-miR-99a-5p, hsa-miR-99b-5p
